# mild pre-eclampsia

Organism: Drosophila melanogaster
Source: Alliance of Genome Resources disease annotations
Evidence codes: IEA electronic annotation

A pre-eclampsia characterized by the presence of hypertension without evidence of end-organ damage, in a woman who was normotensive before 20 weeks' gestation.

Associated genes (1):
- Gpxl (Glutathione peroxidase-like): marker via orthology, IEA based on GPX3 (Hsa)

Identifier: DOID:10590
Parent terms: is a pre-eclampsia
